Relations of Homo sapiens LMX1B in MSigDB transcription factor motif sets, through Pathway Commons

LMX1B has its expression controlled by ATF6; E2F1; ETS2; HNF4A; NR2F2; PAX4; SP1.